Organism: Bos taurus
Source: Gene Ontology annotations
Aspect: molecular function
Evidence codes: IEA electronic annotation; ISS sequence or structural similarity

Genes annotated directly (2):
- CD40LG: enables, IEA; ISS
- TRAF2: enables, IEA

GO term: CD40 receptor binding
Binding to CD40, a receptor found on the surface of all B-lymphocytes.
Identifier: GO:0005174
Parent terms: is a tumor necrosis factor receptor superfamily binding
